Organism: Homo sapiens
Source: Enrichr library Rummagene signatures
Set type: gene sets mined from supplementary tables of open-access papers
Resource: https://rummagene.com/

Labelled up (28):
- PSD (pleckstrin and Sec7 domain containing)
- ZKSCAN3 (zinc finger with KRAB and SCAN domains 3)
- VTA1 (vesicle trafficking 1)
- RGS9 (regulator of G protein signaling 9)
- TMOD1 (tropomodulin 1)
- TNF (tumor necrosis factor)
- VWC2L (von Willebrand factor C domain containing 2 like)
- SOX4 (SRY-box transcription factor 4)
- USP2 (ubiquitin specific peptidase 2)
- STMN3 (stathmin 3)
- ZCCHC18 (zinc finger CCHC-type containing 18)
- VEGFB (vascular endothelial growth factor B)
- TXK (TXK tyrosine kinase)
- SLC8A2 (solute carrier family 8 member A2)
- RAP1GAP2 (RAP1 GTPase activating protein 2)
- ZCCHC12 (zinc finger CCHC-type containing 12)
- TMEM63C (transmembrane protein 63C)
- UMPS (uridine monophosphate synthetase)
- PKD1 (polycystin 1, transient receptor potential channel interacting)
- XYLT2 (xylosyltransferase 2)
- TMEM175 (transmembrane protein 175)
- ZFYVE21 (zinc finger FYVE-type containing 21)
- PRKD1 (protein kinase D1)
- TMPRSS4 (transmembrane serine protease 4)
- TNK2 (tyrosine kinase non receptor 2)
- ZKSCAN4 (zinc finger with KRAB and SCAN domains 4)
- SLC12A5 (solute carrier family 12 member 5)
- SNCG (synuclein gamma)

Gene set: PMC6547541-13059 2019 1713 MOESM2 ESM.xlsx-Clo UP-Unnamed 27
Study: PMC6547541
